Transcription factor: SALL4 (spalt like transcription factor 4)
Organism: Homo sapiens
Source: TFLink, small-scale evidence

Targets (8):
- ABCA3 (ATP binding cassette subfamily A member 3): chromatin immunoprecipitation assay, electrophoretic mobility shift assay, inferred by curator [HTRI, TRRUST]; PMID 23432194, 21526180, 29087512, 22900683
- SALL4 (spalt like transcription factor 4): inferred by curator [TRRUST]; PMID 29087512, 20505821
- PTEN (phosphatase and tensin homolog): chromatin immunoprecipitation assay, inferred by curator [GTRD, TRRUST]; PMID 19440552, 29087512, 27924024
- ZEB1 (zinc finger E-box binding homeobox 1): inferred by curator [TRRUST]; PMID 23954296, 29087512
- HOXA9 (homeobox A9): inferred by curator [TRRUST]; PMID 29087512, 24051379
- CDH1 (cadherin 1): inferred by curator [TRRUST]; PMID 23954296, 29087512
- POU5F1 (POU class 5 homeobox 1): inferred by curator [TRRUST]; PMID 29087512, 20505821
- FZR1 (fizzy and cell division cycle 20 related 1): chromatin immunoprecipitation assay, inferred by curator [GTRD, TRRUST]; PMID 23954296, 29087512, 27924024
